Organism: Homo sapiens
Source: Harmonizome dataset GO Molecular Function Annotations 2015
Set type: molecular function

Genes (8):
- AKR7A2 (aldo-keto reductase family 7 member A2)
- ALOX12 (arachidonate 12-lipoxygenase, 12S type)
- ALOX15 (arachidonate 15-lipoxygenase)
- EPHX1 (epoxide hydrolase 1)
- EPHX2 (epoxide hydrolase 2)
- LTA4H (leukotriene A4 hydrolase)
- RNPEP (arginyl aminopeptidase)
- TMEM86B (transmembrane protein 86B)

Gene set: ether hydrolase activity
Catalysis of the hydrolysis of an ether bond, -O-. (Gene Ontology, GO_0016803)
Link: http://amigo.geneontology.org/amigo/term/GO:0016803
